Organism: Mus musculus
Source: TFLink, small- and large-scale evidence (part 2 of 3)

Targets, continued:
Gm9936, Gm9958, Gm9978, Gmcl1, Gmds, Gmeb1, Gmeb2, Gmfb, Gmfg, Gmip, Gmnn, Gmppa, Gmppb, Gmpr, Gmpr2, Gmps, Gna11, Gna12, Gna15, Gnai1, Gnai2, Gnai3, Gnas, Gnaz, Gnb1,
Gnb1l, Gnb2, Gne, Gng10, Gng5, Gng7, Gng8, Gngt2, Gnl1, Gnl2, Gnl3, Gnl3l, Gnpat, Gnpda1, Gnpda2, Gnpnat1, Gnptg, Golga1, Golga2, Golga3, Golga4, Golga5, Golga7, Golgb1, Golim4,
Golm2, Golph3, Golph3l, Golt1b, Gon4l, Gopc, Gorab, Gorasp1, Gorasp2, Gosr1, Gosr2, Got1, Gpaa1, Gpalpp1, Gpam, Gpank1, Gpat2, Gpat4, Gpatch1, Gpatch11, Gpatch2, Gpatch2l, Gpatch3, Gpatch4, Gpatch8,
Gpbp1l1, Gpc1, Gpc2, Gpc4, Gpc5, Gpcpd1, Gpd1l, Gpha2, Gphn, Gphr, Gpi1, Gpkow, Gpn1, Gpn2, Gpn3, Gpr107, Gpr137, Gpr137c, Gpr139, Gpr146, Gpr155, Gpr160, Gpr176, Gpr19, Gpr20,
Gpr4, Gprasp1, Gprc5c, Gps2, Gpsm1, Gpsm2, Gpt2, Gpx1, Gpx4, Gpx8, Gramd1a, Gramd1b, Gramd2a, Gramd2b, Gramd4, Grb10, Grb2, Grcc10, Greb1, Grep1, Grhl1, Grhl3, Grhpr, Gria4, Grik4,
Grin1, Grina, Gripap1, Grk3, Grk4, Grk5, Grk6, Grm1, Grm2, Grn, Grpel1, Grpel2, Gsc, Gse1, Gsk3a, Gsk3b, Gskip, Gsn, Gspt1, Gspt2, Gss, Gsta4, Gstcd, Gstk1, Gstm4,
Gstm6, Gsto1, Gsto2, Gstp1, Gstp2, Gstp3, Gstz1, Gsx1, Gtf2a1, Gtf2a1l, Gtf2a2, Gtf2b, Gtf2e1, Gtf2e2, Gtf2f1, Gtf2f2, Gtf2h1, Gtf2h2, Gtf2h3, Gtf2h4, Gtf2h5, Gtf2i, Gtf2ird1, Gtf3a, Gtf3c1,
Gtf3c2, Gtf3c3, Gtf3c5, Gtf3c6, Gtpbp10, Gtpbp2, Gtpbp3, Gtpbp4, Gtpbp6, Gtpbp8, Gtse1, Gucd1, Gucy1a2, Guf1, Guk1, Gusb, Gxylt1, Gys1, H13, H1f1, H1f10, H1f2, H1f3, H1f4, H1f5,
H2-K1, H2-M5, H2-Q4, H2-T24, H2ac10, H2ac11, H2ac12, H2ac13, H2ac15, H2ac18, H2ac20, H2ac22, H2ac23, H2ac25, H2ac4, H2ac6, H2ac7, H2ac8, H2aj, H2ax, H2az1, H2bc12, H2bc14, H2bc18, H2bc21,
H2bc22, H2bc27, H2bc3, H2bc4, H2bc7, H2bc9, H3-3a, H3c1, H3c2, H4c1, H6pd, Habp4, Hacd1, Hacd2, Hacd3, Hace1, Hacl1, Hacl2, Hadh, Hadha, Hadhb, Hagh, Haghl, Hap1, Hapln2,
Hapln4, Harbi1, Hars1, Hars2, Haspin, Hat1, Haus1, Haus2, Haus3, Haus4, Haus5, Haus6, Haus7, Haus8, Hax1, Hbegf, Hbq1a, Hbs1l, Hcfc1r1, Hcfc2, Hck, Hcn4, Hcrtr1, Hdac1, Hdac10,
Hdac11, Hdac5, Hdac6, Hddc2, Hddc3, Hdgf, Hdgfl2, Hdhd2, Hdhd3, Hdhd5, Hdlbp, Heatr1, Heatr3, Heatr5a, Heatr5b, Heatr6, Hebp1, Heca, Hectd2, Hectd3, Hectd4, Hells, Helq, Hemk1, Hemk2,
Hepacam2, Herc1, Herc2, Herc3, Herc4, Herpud1, Herpud2, Hes1, Hes2, Hes6, Hexa, Hexd, Hexim1, Hexim2, Hfm1, Hgh1, Hgs, Hgsnat, Hhex, Hibadh, Hibch, Hic2, Hid1, Hif1a, Hif1an,
Hif3a, Higd1a, Higd2a, Hikeshi, Hilpda, Hinfp, Hint1, Hint2, Hint3, Hip1, Hipk1, Hipk4, Hira, Hirip3, Hist1h2ap, Hivep3, Hjurp, Hk2, Hk3, Hkdc1, Hlcs, Hltf, Hmbox1, Hmcn2, Hmg20a,
Hmg20b, Hmga1, Hmgb1, Hmgb2, Hmgb3, Hmgcl, Hmgcr, Hmgcs1, Hmgn1, Hmgxb4, Hmmr, Hmox1, Hmox2, Hmx3, Hnrnpa0, Hnrnpa1, Hnrnpa2b1, Hnrnpa3, Hnrnpab, Hnrnpc, Hnrnpd, Hnrnpf, Hnrnph1, Hnrnph2, Hnrnph3,
Hnrnpk, Hnrnpl, Hnrnpll, Hnrnpm, Hnrnpr, Hnrnpu, Hnrnpul2, Hoga1, Homer1, Homer3, Homez, Hook1, Hook2, Hook3, Hormad2, Hoxa1, Hoxa4, Hoxa7, Hoxb5, Hoxc10, Hoxc13, Hoxc5, Hp1bp3, Hpca, Hpcal1,
Hpf1, Hpn, Hprt1, Hps3, Hps4, Hps5, Hps6, Hras, Hrob, Hs1bp3, Hs2st1, Hs3st1, Hs3st2, Hs3st3b1, Hs3st6, Hs6st3, Hsbp1, Hsd17b10, Hsd17b11, Hsd17b12, Hsd17b14, Hsd17b4, Hsd17b7, Hsd17b8, Hsd3b7,
Hsdl2, Hsf1, Hsf2bp, Hsp90aa1, Hsp90ab1, Hsp90b1, Hspa13, Hspa14, Hspa1b, Hspa2, Hspa4, Hspa5, Hspa8, Hspa9, Hspb1, Hspb2, Hspb6, Hspb8, Hspb9, Hspbap1, Hspbp1, Hspd1, Hspe1, Hspg2, Hsph1,
Htr5a, Htra1, Htra2, Hus1, Hus1b, Huwe1, Hvcn1, Hyal1, Hyal2, Hycc1, Hycc2, Hydin, Hykk, Hyou1, Hypk, Iah1, Iars1, Iars2, Iba57, Ibtk, Icam1, Icam5, Ice1, Ice2, Icmt,
Icosl, Id1, Id2, Id3, Id4, Idh1, Idh2, Idh3a, Idh3b, Idh3g, Idi1, Idnk, Ido1, Ido2, Ids, Ier2, Ier3, Ier3ip1, Ier5, Ier5l, Iffo1, Iffo2, Ifi30, Ifitm1, Ifitm2,
Ifnar1, Ifnar2, Ifngr1, Ifrd1, Ifrd2, Ift122, Ift140, Ift172, Ift20, Ift22, Ift27, Ift38, Ift43, Ift46, Ift52, Ift54, Ift56, Ift57, Ift70a1, Ift74, Ift80, Ift81, Ift88, Iftap, Igbp1,
Igf2bp2, Igf2r, Igfbp2, Ighmbp2, Igsf10, Igsf3, Igsf9, Igsf9b, Ik, Ikbip, Ikbkg, Ikzf2, Ikzf5, Il11ra1, Il12b, Il17ra, Il17rc, Il1rap, Il22ra1, Il3ra, Il4i1, Il6st, Ilf2, Ilf3, Ilk,
Ilkap, Ilrun, Immp1l, Immp2l, Immt, Imp3, Imp4, Impa1, Impa2, Impact, Impdh1, Inafm1, Inava, Inca1, Incenp, Ing1, Ing2, Ing3, Ing4, Ing5, Inha, Inhca, Inip, Inka2, Ino80,
Ino80b, Ino80c, Ino80d, Ino80e, Inpp5a, Inpp5b, Inpp5d, Inpp5e, Inpp5f, Inpp5k, Inppl1, Insig1, Insig2, Insl3, Insl6, Insr, Ints1, Ints10, Ints11, Ints12, Ints13, Ints14, Ints2, Ints3, Ints4,
Ints5, Ints6, Ints6l, Ints7, Ints8, Ints9, Invs, Ip6k1, Ip6k2, Ipmk, Ipo11, Ipo13, Ipo4, Ipo5, Ipo7, Ipp, Ippk, Iqank1, Iqcb1, Iqcc, Iqce, Iqcg, Iqch, Iqck, Iqgap1,
Iqgap2, Iqgap3, Iqsec1, Irak2, Irak3, Irak4, Ireb2, Irf1, Irf2bp1, Irf2bp2, Irf2bpl, Irf3, Irf6, Irgq, Irs2, Irx5, Isca1, Isca2, Iscu, Isg20l2, Isl1, Islr2, Ism2, Isoc1, Isoc2a,
Isoc2b, Isy1, Isyna1, Itch, Itfg2, Itga10, Itga2b, Itga3, Itga4, Itga6, Itga8, Itgal, Itgav, Itgb1, Itgb1bp1, Itgb1bp2, Itgb4, Itgbl1, Itm2b, Itm2c, Itpa, Itpka, Itpkc, Itpr1, Itpr3,
Itprip, Itpripl1, Itsn1, Itsn2, Ivd, Ivns1abp, Iws1, Izumo1, Izumo2, Izumo4, Jade1, Jade3, Jag2, Jagn1, Jak1, Jak3, Jakmip3, Jam3, Jarid2, Jcad, Jmjd1c, Jmjd4, Jmjd6, Jmjd7, Jmjd8,
Josd1, Josd2, Jpt1, Jpt2, Jtb, Jun, Junb, Jup, Kalrn, Kank1, Kank3, Kansl1, Kansl1l, Kansl2, Kansl3, Kantr, Kars1, Kat14, Kat2a, Kat2b, Kat5, Kat6a, Kat6b, Kat7, Katna1,
Katnal1, Katnb1, Katnbl1, Katnip, Kazald1, Kazn, Kbtbd3, Kbtbd4, Kbtbd6, Kbtbd7, Kbtbd8, Kcna7, Kcnab2, Kcnab3, Kcnc3, Kcnd1, Kcng1, Kcnh6, Kcnip2, Kcnip3, Kcnj11, Kcnj2, Kcnj4, Kcnk13, Kcnk5,
Kcnk6, Kcnn1, Kcnn2, Kcnn3, Kcnq1, Kcnq3, Kcnt2, Kctd10, Kctd13, Kctd15, Kctd17, Kctd18, Kctd19, Kctd2, Kctd20, Kctd21, Kctd3, Kctd5, Kctd6, Kctd9, Kdelr2, Kdf1, Kdg4, Kdm1a, Kdm1b,
Kdm2b, Kdm3a, Kdm3b, Kdm4a, Kdm4b, Kdm4c, Kdm4d, Kdm5a, Kdm5b, Kdm8, Kdr, Kdsr, Khdc4, Khdrbs1, Khdrbs2, Khnyn, Khsrp, Kiaa0100, Kiaa0895, Kiaa1522, Kidins220, Kif11, Kif13b, Kif14, Kif15,
Kif16b, Kif17, Kif18a, Kif18b, Kif1b, Kif1c, Kif20a, Kif20b, Kif21b, Kif22, Kif23, Kif24, Kif26a, Kif2a, Kif2c, Kif3a, Kif3b, Kif5b, Kif5c, Kif6, Kif7, Kif9, Kifap3, Kifbp, Kifc1,
Kifc2, Kifc3, Kifc5b, Kin, Kirrel2, Kiss1r, Kit, Kiz, Klc1, Klc2, Klc3, Klf10, Klf11, Klf16, Klf2, Klf3, Klf4, Klf5, Klf7, Klf8, Klf9, Klhdc10, Klhdc2, Klhdc3, Klhdc4,
Klhdc8b, Klhdc9, Klhl10, Klhl11, Klhl12, Klhl13, Klhl17, Klhl18, Klhl2, Klhl20, Klhl21, Klhl22, Klhl24, Klhl25, Klhl26, Klhl28, Klhl32, Klhl35, Klhl36, Klhl7, Klhl8, Klhl9, Klk1, Kmt2a, Kmt2b,
Kmt2e, Kmt5a, Kmt5b, Kmt5c, Knl1, Knop1, Knstrn, Kntc1, Kpna1, Kpna2, Kpna3, Kpna4, Kpna6, Kpnb1, Kptn, Krabd3, Kremen1, Kri1, Krit1, Krr1, Krt10, Krt18, Krtcap2, Krtcap3, Ksr1,
Ksr2, Kti12, Ktn1, Kxd1, Kyat1, Kyat3, L1td1, L2hgdh, L3mbtl2, Lactb2, Lad1, Lage3, Lama1, Lama5, Lamb1, Lamb2, Lamc1, Lamp1, Lamp2, Lamtor1, Lamtor2, Lamtor3, Lamtor4, Lamtor5, Lancl1,
Lancl2, Laptm4b, Large1, Large2, Larp1, Larp1b, Larp4, Larp4b, Larp6, Larp7, Lars2, Las1l, Lasp1, Lats1, Lbh, Lbhd1, Lbr, Lca5, Lca5l, Lck, Lclat1, Lcmt1, Lcmt2, Lcorl, Lcp1,
Lctl, Ldaf1, Ldah, Ldb1, Ldha, Ldhal6b, Ldhb, Ldlr, Ldlrad3, Ldlrap1, Lef1, Lefty1, Lekr1, Lemd2, Lemd3, Leng1, Leng8, Leprot, Letm2, Letmd1, Lfng, Lgals8, Lgi4, Lgmn, Lgr4,
Lgr6, Lhcgr, Lhfpl5, Lhfpl6, Lhpp, Lhx2, Lhx3, Lias, Lif, Lig1, Lig3, Lig4, Lima1, Limch1, Limk1, Limk2, Lims1, Lin28a, Lin37, Lin52, Lin54, Lin7c, Lin9, Lingo1, Lins1,
Liph, Lipt1, Lipt2, Litaf, Lix1, Lix1l, Llgl1, Llgl2, Llph, Lman1, Lman2, Lman2l, Lmbr1, Lmbr1l, Lmbrd2, Lmf1, Lmf2, Lmln, Lmna, Lmnb1, Lmnb2, Lmo1, Lmo2, Lmo7, Lmtk2,
Lmtk3, Lnpk, Lonp1, Lonrf1, Loxl3, Lpar2, Lpar5, Lpcat1, Lpcat2, Lpcat3, Lpcat4, Lpin1, Lpin2, Lpp, Lratd1, Lrba, Lrch1, Lrch3, Lrch4, Lrfn2, Lrguk, Lrif1, Lrig1, Lrig2, Lrig3,
Lrp1, Lrp11, Lrp12, Lrp2bp, Lrp4, Lrp6, Lrpap1, Lrpprc, Lrr1, Lrrc1, Lrrc10b, Lrrc14, Lrrc15, Lrrc2, Lrrc20, Lrrc24, Lrrc27, Lrrc28, Lrrc34, Lrrc36, Lrrc3c, Lrrc40, Lrrc41, Lrrc46, Lrrc47,
Lrrc56, Lrrc57, Lrrc58, Lrrc59, Lrrc63, Lrrc75a, Lrrc8a, Lrrc8b, Lrrc8d, Lrrc9, Lrrcc1, Lrrfip2, Lrriq3, Lrriq4, Lrrk1, Lrrn4cl, Lrsam1, Lrwd1, Lsg1, Lsm10, Lsm11, Lsm14a, Lsm14b, Lsm2, Lsm3,
Lsm4, Lsm5, Lsm6, Lsm7, Lsm8, Lss, Lta4h, Ltbp1, Ltbp2, Ltbp4, Ltn1, LTO1, Ltv1, Luc7l, Luc7l2, Luc7l3, Luzp1, Lxn, Ly75, Lyar, Lyn, Lypd4, Lypla1, Lyplal1, Lyrm2,
Lyrm4, Lyrm7, Lyrm9, Lyset, Lysmd1, Lysmd3, Lysmd4, Lyst, Lyzl6, Lzic, Lztfl1, Lztr1, Lzts1, Lzts2, Lzts3, M1ap, M6pr, Mab21l3, Maco1, Macrod1, Mad1l1, Mad2l1, Mad2l1bp, Madcam1, Maea,
Mael, Maf1, Mafa, Maff, Mafg, Mafk, Mageb3, Maged1, Mageh1, Magel2, Magi1, Magi2, Magi3, Magoh, Magohb, Magt1, Maip1, Mak, Mak16, Malsu1, Malt1, Mamdc4, Maml1, Maml2, Maml3,
Mamstr, Man1a, Man1a2, Man1b1, Man2a1, Man2b1, Man2b2, Man2c1, Manba, Manbal, Manea, Manf, Mansc1, Maoa, Map10, Map1b, Map1lc3b, Map1s, Map2k1, Map2k2, Map2k3, Map2k4, Map2k5, Map2k6, Map2k7,
Map3k1, Map3k10, Map3k11, Map3k12, Map3k14, Map3k15, Map3k2, Map3k3, Map3k6, Map3k7, Map3k8, Map3k9, Map4, Map4k1, Map7d1, Map9, Mapda, Mapk1, Mapk11, Mapk14, Mapk15, Mapk1ip1, Mapk1ip1l, Mapk3, Mapk6,
Mapk8, Mapk8ip3, Mapk9, Mapkap1, Mapkapk2, Mapkapk3, Mapkapk5, Mapkbp1, Mapre1, Mapre2, Mapt, Marchf11, Marchf2, Marchf3, Marchf4, Marchf5, Marchf6, Marchf7, Marcksl1, Marf1, Mark2, Mark3, Mark4, Mars1, Mars2,
Marveld3, Maskbp3, Mast1, Mast2, Mast3, Mast4, Mastl, Mat2a, Mat2b, Matcap1, Matn3, Matr3, Mau2, Mavs, Max, Mbd2, Mbd3, Mbd4, Mbd5, Mbip, Mblac1, Mbnl2, Mboat1, Mboat2, Mboat7,
Mbtps1, Mbtps2, Mc1r, Mc3r, Mc5r, Mcam, Mcat, Mccc2, Mcee, Mcf2, Mcf2l, Mcfd2, Mcl1, Mcm10, Mcm2, Mcm3, Mcm3ap, Mcm4, Mcm6, Mcm7, Mcm8, Mcmbp, Mcoln1, Mcph1, Mcrip2,
Mcrs1, Mctp2, Mcts2, Mcu, Mcur1, Mdc1, Mdh1b, Mdh2, Mdk, Mdm4, Mdn1, Mdp1, Me1, Me2, Mea1, Meaf6, Meak7, Mecr, Med1, Med10, Med12, Med12l, Med13, Med13l, Med14,
Med15, Med16, Med17, Med18, Med19, Med20, Med22, Med25, Med26, Med27, Med28, Med29, Med31, Med4, Med6, Med7, Med8, Med9, Mef2a, Mef2b, Mef2d, Megf6, Megf8, Megf9, Mei4,
Meig1, Meiob, Meioc, Meis1, Melk, Meltf, Men1, Mepce, Mertk, Mesd, Mest, Met, Metap1, Metap1d, Metap2, Metrn, Metrnl, Mettl1, Mettl13, Mettl14, Mettl15, Mettl16, Mettl18, Mettl2, Mettl21a,
Mettl22, Mettl23, Mettl25, Mettl25b, Mettl26, Mettl27, Mettl28, Mettl3, Mettl4, Mettl5, Mettl6, Mettl8, Mettl9, Mex3a, Mex3c, Mex3d, Mfap1a, Mfap1b, Mfap3, Mfap3l, Mff, Mfge8, Mfhas1, Mfn1, Mfn2,
Mfng, Mfsd1, Mfsd11, Mfsd2b, Mfsd6l, Mfsd8, Mga, Mgarp, Mgat1, Mgat2, Mgat4a, Mgat4b, Mgat4e, Mgat5b, Mgme1, Mgmt, Mgrn1, Mgst3, Mia2, Mia3, Mib1, Mib2, Mical2, Micos10, Micu1,
Micu2, Mid1ip1, Mideas, Midn, Mief1, Mien1, Mier1, Mier2, Mif, Miga1, Miga2, Miip, Mims1, Mims2, Mindy1, Mindy2, Mindy3, Mink1, Minpp1, Mios, Mip, Mipep, Mipol1, Mis12, Mis18a,
Mis18bp1, Misp3, Mitd1, Mitf, Mki67, Mkks, Mknk1, Mknk2, Mkrn1, Mkrn2, Mkrn3, Mks1, Mkx, Mlec, Mlf2, Mlh1, Mlh3, Mllt1, Mllt10, Mllt11, Mllt3, Mlst8, Mlxip, Mlxipl, Mlycd,
Mmaa, Mmab, Mmachc, Mmadhc, Mmd, Mme, Mmgt1, Mmgt2, Mmp11, Mmp15, Mmp9, Mms19, Mms22l, Mmut, Mnat1, Mnd1, Mnmip1, Mns1, Mnx1, Moap1, Mob1a, Mob1b, Mob2, Mob3a, Mob3b,
Mob3c, Mob4, Mobp, Mocos, Mocs1, Mocs2, Mocs3, Mogs, Mok, Mon1a, Mon1b, Mon2, Morc2a, Morc2b, Morc3, Morf4l1, Morf4l2, Morn1, Morn2, Morn4, Morn5, Mosmo, Mospd1, Mospd2, Mospd3,
Mov10, Mpc1, Mpc2, Mpdu1, Mpg, Mphosph10, Mphosph6, Mphosph8, Mphosph9, Mpi, Mplkip, Mpnd, Mpp1, Mpp3, Mpp7, Mprip, Mpst, Mpv17, Mpv17l, Mpv17l2, Mpz, Mpzl1, Mpzl2, Mpzl3, Mre11a,
Mreg, Mrfap1, Mrgbp, Mrgpre, Mri1, Mrm1, Mrm2, Mrm3, Mrnip, Mroh1, Mroh7, Mrpl1, Mrpl10, Mrpl11, Mrpl12, Mrpl13, Mrpl14, Mrpl15, Mrpl16, Mrpl17, Mrpl18, Mrpl19, Mrpl2, Mrpl20, Mrpl21,
Mrpl22, Mrpl24, Mrpl27, Mrpl28, Mrpl30, Mrpl32, Mrpl33, Mrpl34, Mrpl35, Mrpl36, Mrpl37, Mrpl38, Mrpl39, Mrpl40, Mrpl41, Mrpl42, Mrpl43, Mrpl44, Mrpl45, Mrpl46, Mrpl47, Mrpl49, Mrpl50, Mrpl51, Mrpl52,
Mrpl53, Mrpl54, Mrpl55, Mrpl57, Mrpl58, Mrpl9, Mrps10, Mrps11, Mrps12, Mrps14, Mrps15, Mrps16, Mrps17, Mrps18a, Mrps18b, Mrps18c, Mrps2, Mrps21, Mrps22, Mrps24, Mrps25, Mrps26, Mrps27, Mrps28, Mrps30,
Mrps31, Mrps33, Mrps34, Mrps35, Mrps5, Mrps6, Mrps7, Mrps9, Mrrf, Mrtfa, Mrtfb, Mrto4, Msantd3, Msc, Msh2, Msh3, Msh4, Msh5, Msh6, Msl1, Msl2, Msl3l2, Msmo1, Msrb1, Msto1,
Msx1, Mt1, Mta2, Mta3, Mtap, Mtarc2, Mtbp, Mtch1, Mtch2, Mtcl1, Mtcl2, Mtco2, Mtcp1, Mtdh, Mterf2, Mterf3, Mterf4, Mtf1, Mtf2, Mtfmt, Mtfr1, Mtfr1l, Mtfr2, Mtg1, Mtg2,
Mthfd1, Mthfd1l, Mthfd2, Mthfr, Mthfsd, Mtif2, Mtif3, Mtln, Mtm1, Mtmr10, Mtmr12, Mtmr14, Mtmr2, Mtmr3, Mtmr4, Mtmr6, Mtmr7, Mtmr9, Mtnap1, Mtnr1a, Mto1, Mtor, Mtpap, Mtpn, Mtr,
Mtres1, Mtrex, Mtrf1l, Mtrr, Mtss2, Mttp, Mturn, Mtus1, Mtus2, Mtx1, Mtx2, Mtx3, Mul1, Mus81, Mvd, Mvk, Mxd1, Mxd3, Mxd4, Mxi1, Mxra7, Myadm, Myadml2, Mybbp1a, Mybl2,
Myc, Mycbp, Mycbp2, Mycl, Mycn, Myd88, Mydgf, Myef2, Myg1, Myh10, Myh14, Myh9, Myl12a, Myl12b, Myl4, Myl6, Myl6b, Mylip, Mylk, Mymx, Mynn, Myo10, Myo19, Myo1c, Myo1d,
Myo1e, Myo1h, Myo5a, Myo5c, Myo6, Myo7a, Myo9a, Myo9b, Myorg, Mypop, Myrf, Mysm1, Mzf1, N4bp1, N4bp2l2, N4bp3, Naa11, Naa12, Naa15, Naa16, Naa20, Naa25, Naa35, Naa38, Naa40,
Naa50, Naa60, Naaa, Nabp1, Nabp2, Nacc1, Nacc2, Nadk, Nadk2, Nadsyn1, Nae1, Naf1, Naga, Nagk, Naglu, Nagpa, Nampt, Nanog, Nanp, Nans, Nap1l1, Nap1l4, Nap1l5, Napa, Napb,
Napepld, Napg, Naprt, Narf, Nars1, Nars2, Nasp, Nat10, Nat8f1, Nat9, Natd1, Nav2, Naxd, Naxe, Nbas, Nbea, Nbeal1, Nbr1, Ncam1, Ncan, Ncapd2, Ncapg, Ncapg2, Ncaph, Ncaph2,
Ncbp1, Ncbp2, Ncbp2as2, Ncbp3, Ncdn, Nceh1, Nck1, Nckap5l, Nckipsd, Ncln, Ncoa2, Ncoa4, Ncoa5, Ncstn, Ndc1, Ndel1, Ndfip1, Ndfip2, Ndor1, Ndrg1, Ndrg2, Ndrg3, Ndrg4, Ndufa1, Ndufa10,
Ndufa11, Ndufa12, Ndufa13, Ndufa2, Ndufa3, Ndufa5, Ndufa6, Ndufa7, Ndufa8, Ndufa9, Ndufab1, Ndufaf1, Ndufaf2, Ndufaf3, Ndufaf4, Ndufaf5, Ndufaf6, Ndufaf7, Ndufaf8, Ndufb10, Ndufb11, Ndufb11b, Ndufb2, Ndufb3, Ndufb4,
Ndufb5, Ndufb6, Ndufb7, Ndufb8, Ndufb9, Ndufc1, Ndufc2, Ndufs1, Ndufs2, Ndufs3, Ndufs4, Ndufs5, Ndufs6, Ndufs7, Ndufv2, Ndufv3, Necab2, Necab3, Necap1, Necap2, Nectin3, Nedd1, Nedd4, Nedd8, Nedd9,
Nefm, Negr1, Neil1, Neil2, Nek1, Nek11, Nek2, Nek4, Nek9, Nelfa, Nelfb, Nelfcd, Nelfe, Nell2, Nemf, Nemp1, Nemp2, Nes, Net1, Neu1, Neu3, Neurl1a, Neurl2, Neurl4, Neurod1,
Neurod4, Nf1, Nf2, Nfat5, Nfatc2, Nfatc2ip, Nfatc3, Nfe2l2, Nfe2l3, Nfia, Nfix, Nfkb1, Nfkb2, Nfkbia, Nfkbib, Nfkbid, Nfkbil1, Nfkbiz, Nfrkb, Nfs1, Nfu1, Nfx1, Nfxl1, Nfya, Nfyb,
Nfyc, Ngdn, Ngly1, Ngrn, Nherf1, Nhlrc2, Nhlrc3, Nhp2, Nhsl1, Niban2, Nicn1, Nicol1, Nid2, Nif3l1, Nifk, Ninj1, Ninl, Nip7, Nipa2, Nipal3, Nipsnap1, Nipsnap2, Nisch, Nit1, Nit2,
Nkap, Nkapd1, Nkapl, Nkd1, Nkd2, Nkiras1, Nkiras2, Nkrf, Nktr, Nkx3-1, Nle1, Nlgn2, Nlk, Nln, Nlrp4f, Nlrx1, Nmb, Nmbr, Nmd3, Nme1, Nme2, Nme3, Nme4, Nme5, Nme6,
Nme7, Nmnat1, Nmnat3, Nmral1, Nmrk1, Nmt1, Nmt2, Noa1, Noazfp, Nob1, Noc2l, Noc3l, Noc4l, Noct, Nod2, Nol10, Nol11, Nol12, Nol4, Nol4l, Nol6, Nol7, Nol8, Nol9, Nolc1,
Nom1, Nomo1, Nono, Nop10, Nop14, Nop16, Nop2, Nop56, Nop58, Nop9, Nopchap1, Nosip, Notch1, Notch4, Nova1, Nova2, Noxo1, Npat, Npc1, Npc2, Npcd, Npdc1, Npepps, Npff, Nphp1,
Nphp3, Nphp4, Npl, Nploc4, Npm1, Npm3, Npnt, Nppb, Npr1, Nprl2, Nprl3, Nptn, Nptx2, Nptxr, Npy4r, Nqo1, Nqo2, Nr0b1, Nr1d1, Nr1d2, Nr1h2, Nr2c2ap, Nr2f6, Nr3c2, Nr4a1,
Nr5a2, Nr6a1, Nradd, Nrarp, Nras, Nrbf2, Nrbp1, Nrdc, Nrde2, Nrep, Nrf1, Nrg2, Nrg4, Nrip3, Nrm, Nrn1l, Nrsn1, Nrtn, Nrxn1, Nrxn2, Nrxn3, Nsa2, Nsd1, Nsd3, Nsdhl,
Nsf, Nsfl1c, Nsl1, Nsmce1, Nsmce2, Nsmce3, Nsmce4a, Nsmf, Nsrp1, Nsun2, Nsun3, Nsun4, Nsun5, Nsun6, Nt5c, Nt5c3, Nt5c3b, Nt5dc3, Nt5m, Ntaq1, Ntf5, Nthl1, Ntmt1, Ntn3, Nub1,
Nubp1, Nubp2, Nubpl, Nucb1, Nucb2, Nucks1, Nucleolin, Nudc, Nudcd2, Nudt1, Nudt13, Nudt16, Nudt16l1, Nudt17, Nudt19, Nudt2, Nudt21, Nudt22, Nudt3, Nudt4, Nudt5, Nudt6, Nudt7, Nudt8, Nudt9,
Nuf2, Nufip1, Nufip2, Numb, Numbl, Nup133, Nup153, Nup155, Nup188, Nup205, Nup210, Nup214, Nup35, Nup37, Nup42, Nup43, Nup50, Nup54, Nup58, Nup85, Nup88, Nup93, Nupr1, Nupr2, Nus1,
Nusap1, Nutf2, Nvl, Nwd1, Nxf1, Nxn, Nxt1, Nyap1, Oard1, Oas1b, Oas1c, Oat, Oaz1, Oaz2, Obi1, Obsl1, Ociad1, Ocln, Ocrl, Odad1, Odad3, Odad4, Odc1, Odf2, Odf2l,
Odr4, Ofd1, Oga, Ogdh, Ogdhl, Ogfod1, Ogfod2, Ogfr, Ogg1, Ogt, Oip5, Ola1, Olfm1, Olfml2a, Olig1, Olig2, Oma1, Omg, Opa1, Opa3, Oplah, Opn3, Optn, Or52n4, Or5p70,
Orai1, Orai2, Orai3, Orc1, Orc2, Orc3, Orc4, Orc5, Orc6, Ormdl1, Ormdl2, Ormdl3, Os9, Osbp, Osbp2, Osbpl11, Osbpl1a, Osbpl2, Osbpl3, Osbpl5, Osbpl6, Osbpl7, Osbpl8, Osbpl9, Oscp1,
Osgep, Osgepl1, Osgin2, Ost4, Ostc, Ostf1, Ostm1, Otop2, Otub1, Otub2, Otud1, Otud3, Otud4, Otud5, Otud6b, Otud7b, Otulin, Ovca2, Oxa1l, Oxld1, Oxnad1, Oxr1, Oxsm, Oxsr1, P2rx4,
P2ry1, P3h1, P4ha1, P4ha2, P4hb, Pa2g4, Pabir1, Pabir2, Pabpc1, Pabpc1l, Pabpc4, Pabpc4l, Pabpn1, Pacc1, Pacrg, Pacrgl, Pacs2, Pacsin2, Pacsin3, Padi3, Paf1, Pafah1b1, Pafah1b2, Pafah1b3, Pafah2,
Pag1, Paics, Paip2, Paip2b, Pak1, Pak1ip1, Pak2, Pak4, Pakap, Palb2, Palld, Palm3, Pals1, Pam, Pam16, Pan3, Pank1, Pank3, Pank4, Paox, Papolb, Papolg, Papss1, Paqr3, Paqr5,
Paqr6, Paqr8, Pard3, Pard6a, Pard6b, Parg, Park7, Parl, Parm1, Parn, Parp12, Parp16, Parp3, Parp4, Parp6, Parpbp, Pars2, Pask, Patl1, Patz1, Pawr, Pax5, Pax6, Paxbp1, Paxip1,
Paxx, Pbk, Pbld1, Pbld2, Pbrm1, Pbx2, Pbx4, Pbxip1, Pcbp2, Pcbp3, Pcbp4, Pcca, Pccb, Pcdh9, Pcdha10, Pcdhb11, Pcdhb18, Pcdhb2, Pcdhb7, Pcdhb8, Pcdhga1, Pcdhga12, Pcdhga2, Pcdhga3, Pcdhga4,
Pcdhga5, Pcdhga6, Pcdhga8, Pcdhgb2, Pcdhgb5, Pcdhgb6, Pcdhgb7, Pced1a, Pcf11, Pcgf1, Pcgf2, Pcgf3, Pcgf6, Pcid2, Pcif1, Pck2, Pclaf, Pclo, Pcm1, Pcmt1, Pcmtd1, Pcmtd2, Pcna, Pcnp, Pcnt,
Pcnx3, Pcnx4, Pcolce, Pcp4l1, Pctp, Pcx, Pcyox1, Pcyox1l, Pcyt1a, Pcyt2, Pdap1, Pdcd11, Pdcd2, Pdcd2l, Pdcd4, Pdcd5, Pdcd6, Pdcd6ip, Pdcd7, Pdcl, Pdcl3, Pde10a, Pde11a, Pde12, Pde4a,
Pde4c, Pde4d, Pde4dip, Pde5a, Pde6d, Pdf, Pdgfb, Pdgfd, Pdgfra, Pdha1, Pdhx, Pdia3, Pdia4, Pdia5, Pdia6, Pdik1l, Pdk1, Pdk2, Pdk3, Pdk4, Pdlim1, Pdlim2, Pdlim5, Pdlim7, Pdp1,
Pdp2, Pdpk1, Pdpn, Pdrg1, Pds5a, Pds5b, Pdss1, Pdss2, Pdxk, Pdzd11, Pdzd2, Pdzd9, Peak1, Pear1, Pebp1, Pecr, Peds1, Peg3, Peli1, Pelo, Pelp1, Pemt, Pepd, Per1, Per2,
Per3, Pet100, Pet117, Pex1, Pex10, Pex11a, Pex11b, Pex11g, Pex12, Pex14, Pex16, Pex26, Pex3, Pex5, Pex6, Pex7, Pfas, Pfdn2, Pfdn5, Pfdn6, Pfkfb1, Pfkfb2, Pfkfb3, Pfkfb4, Pfkl,
Pfkm, Pfkp, Pfn1, Pfn4, Pgam1, Pgam5, Pgap1, Pgap2, Pgbd1, Pgbd5, Pgd, Pggt1b, Pgls, Pgm1, Pgm2l1, Pgm3, Pgp, Pgpep1, Pgr15l, Pgrmc1, Pgrmc2, Pgs1, Phactr2, Phactr4, Phax,
Phb1, Phb2, Phc2, Phc3, Pheta1, Pheta2, Phf1, Phf12, Phf13, Phf14, Phf19, Phf20, Phf20l1, Phf21a, Phf21b, Phf23, Phf3, Phf5a, Phf7, Phf8, Phip, Phkg2, Phldb1, Phldb3, Phlpp1,
Phlpp2, Phospho1, Phospho2, Phpt1, Phtf1, Phtf2, Phyh, Phykpl, Pi4k2b, Pi4ka, Pi4kb, Pias1, Pias3, Pias4, Picalm, Pick1, Pierce2, Piezo1, Pif1, Piga, Pigb, Pigc, Pigf, Pigh, Pigk,
Pigl, Pigm, Pign, Pigo, Pigq, Pigs, Pigt, Pigv, Pigw, Pigx, Pigyl, Pigz, Pih1d1, Pih1d2, Pik3c2a, Pik3ca, Pik3cb, Pik3cd, Pik3ip1, Pik3r1, Pik3r2, Pik3r3, Pik3r4, Pik3r5, Pikfyve,
Pim2, Pim3, Pin1, Pin4, Pink1, Pinlyp, Pinx1, Pip4k2c, Pip4p1, Pip5kl1, Pirt, Pisd, Pithd1, Pitpna, Pitpnb, Pitpnc1, Pitpnm1, Pitpnm2, Pitpnm3, Pitrm1, Pitx2, Pitx3, Pja1, Pja2, Pjvk,
Pkd2l2, Pkib, Pkig, Pkm, Pkmyt1, Pkn1, Pkn2, Pkn3, Pknox1, Pknox2, Pkp2, Pla2g15, Pla2g2c, Pla2g5, Pla2g6, Plaa, Plaat3, Plag1, Plagl2, Plat, Plbd2, Plcd1, Plcg2, Plch1, Plcl1,
Plcxd2, Pld2, Pld3, Pld6, Plec, Plekha1, Plekha3, Plekha4, Plekhb1, Plekhb2, Plekhd1, Plekhf1, Plekhf2, Plekhg2, Plekhg3, Plekhg4, Plekhg5, Plekhh2, Plekhj1, Plekhm1, Plekhm3, Plekho2, Plgrkt, Plin2, Plin3,
Plin5, Plk1, Plk2, Plk3, Plk4, Plk5, Plod1, Plod3, Plp2, Plpbp, Plpp1, Plpp3, Plpp5, Plpp6, Plppr2, Plrg1, Pls1, Pls3, Plscr1, Plscr3, Plxdc2, Plxna1, Plxna2, Plxna3, Plxna4,
Plxnb1, Pm20d1, Pm20d2, Pmaip1, Pmis2, Pml, Pmm1, Pmpca, Pmpcb, Pms1, Pms2, Pmvk, Pnisr, Pnkd, Pnkp, Pnldc1, Pnma8b, Pnn, Pno1, Pnp, Pnpla2, Pnpla3, Pnpla6, Pnpla7, Pnpla8,
Pnpo, Pnpt1, Pnrc1, Pnrc2, Poc1a, Poc1b, Poc5, Pofut1, Pofut2, Poglut1, Poglut3, Pogz, Pola1, Pola2, Polb, Pold1, Pold2, Pold3, Poldip2, Poldip3, Pole, Pole3, Pole4, Polg, Polg2,
Polh, Poli, Poll, Polm, Poln, Polq, Polr1a, Polr1b, Polr1c, Polr1e, Polr1f, Polr1g, Polr1h, Polr1has, Polr2a, Polr2b, Polr2d, Polr2e, Polr2f, Polr2g, Polr2h, Polr2i, Polr2j, Polr2k, Polr2l,
Polr2m, Polr3a, Polr3b, Polr3c, Polr3d, Polr3e, Polr3f, Polr3h, Polr3k, Polrmt, Pom121, Pomgnt1, Pomgnt2, Pomk, Pomp, Pomt1, Pop1, Pop4, Pop5, Pop7, Por, Porcn, Pot1a, Pot1b, Pou2f1,
Pou2f2, Pou4f1, Pou5f1, Pou6f1, Ppa1, Ppa2, Ppan, Ppargc1b, Ppat, Ppcdc, Ppcs, Ppdpf, Ppef2, Ppfia1, Ppfia3, Ppfibp1, Ppfibp2, Pphln1, Ppia, Ppib, Ppic, Ppid, Ppie, Ppif, Ppig,
Ppih, Ppil2, Ppil3, Ppil4, Ppil6, Ppip5k1, Ppl, Ppm1a, Ppm1b, Ppm1d, Ppm1f, Ppm1g, Ppm1h, Ppm1j, Ppm1k, Ppm1m, Ppme1, Ppox, Ppp1ca, Ppp1cb, Ppp1cc, Ppp1r10, Ppp1r11, Ppp1r12a, Ppp1r12b,
Ppp1r12c, Ppp1r13l, Ppp1r14b, Ppp1r15a, Ppp1r15b, Ppp1r16a, Ppp1r2, Ppp1r21, Ppp1r35, Ppp1r36dn, Ppp1r37, Ppp1r3c, Ppp1r7, Ppp1r8, Ppp1r9a, Ppp1r9b, Ppp2ca, Ppp2cb, Ppp2r1a, Ppp2r1b, Ppp2r2a, Ppp2r2b, Ppp2r2d, Ppp2r3a, Ppp2r3d,
Ppp2r5a, Ppp2r5b, Ppp2r5d, Ppp2r5e, Ppp3ca, Ppp3cb, Ppp3cc, Ppp3r1, Ppp4c, Ppp4r1, Ppp4r2, Ppp4r3a, Ppp4r3b, Ppp4r4, Ppp5c, Ppp6c, Ppp6r1, Ppp6r3, Pprc1, Ppt1, Ppwd1, Pqbp1, Pradc1, Praf2, Prc1,
Prcc, Prcp, Prdm1, Prdm10, Prdm11, Prdm15, Prdm5, Prdm9, Prdx1, Prdx2, Prdx3, Prdx4, Prdx5, Preb, Prelid1, Prelid2, Prelid3a, Prelid3b, Prepl, Prex1, Prickle2, Prim1, Prim2, Prima1, Primpol,
Prkaa2, Prkab1, Prkab2, Prkag1, Prkag2, Prkag3, Prkar1a, Prkar1b, Prkar2a, Prkar2b, Prkca, Prkcd, Prkce, Prkcg, Prkci, Prkcsh, Prkcz, Prkd2, Prkd3, Prkdc, Prkn, Prkra, Prkrip1, Prkx, Prmt2,
Prmt3, Prmt5, Prmt6, Prmt7, Prmt9, Prn, Prnd, Prnp, Procr, Prodh, Prodh2, Prokr2, Prorp, Prorsd1, Proser1, Proser3, Prpf18, Prpf19, Prpf3, Prpf31, Prpf38a, Prpf38b, Prpf39, Prpf4, Prpf40a,
Prpf40b, Prpf6, Prpf8, Prps1, Prps1l3, Prpsap1, Prpsap2, Prr13, Prr14l, Prr15l, Prr19, Prr23a1, Prr23a2, Prr3, Prr36, Prr5, Prr7, Prrc2a, Prrc2c, Prrg1, Prrg2, Prrg4, Prrt3, Prss32, Prss36,
Prss41, Prss48, Prss50, Prx, Prxl2a, Prxl2b, Prxl2c, Psap, Psat1, Psd4, Psen1, Psen2, Psenen, Pskh1, Psma1, Psma2, Psma3, Psma4, Psma6, Psma7, Psmb1, Psmb2, Psmb3, Psmb4, Psmb5,
Psmb6, Psmb7, Psmc1, Psmc3, Psmc4, Psmc5, Psmc6, Psmd1, Psmd11, Psmd12, Psmd13, Psmd14, Psmd2, Psmd3, Psmd4, Psmd5, Psmd6, Psmd7, Psmd8, Psmd9, Psme1, Psme2, Psme3, Psme3ip1, Psme4,
Psmf1, Psmg1, Psmg2, Psmg3, Psmg4, Pspc1, Psph, Psrc1, Pstk, Pstpip1, Ptbp1, Ptbp3, Ptcd1, Ptcd2, Ptcd3, Ptch1, Ptch2, Ptdss2, Pten, Pter, Ptger4, Ptges2, Ptges3, Ptges3l, Ptgfrn,
Ptgr1, Ptgr2, Ptk2, Ptma, Ptms, Ptov1, Ptp4a1, Ptp4a2, Ptpa, Ptpn1, Ptpn11, Ptpn12, Ptpn13, Ptpn18, Ptpn2, Ptpn20, Ptpn21, Ptpn23, Ptpn3, Ptpn4, Ptpn6, Ptpn9, Ptpra, Ptprj, Ptprn2,
Ptprs, Ptpru, Ptrh2, Ptrhd1, Pts, Pttg1, Pttg1ip, Puf60, Pum1, Pum2, Pum3, Purb, Pus1, Pus3, Pus7, Pus7l, Pusl1, Pvr, Pwp1, Pwp2, Pwwp3a, Pxk, Pxmp2, Pxmp4, Pxn,
Pxt1, Pxylp1, Pycr1, Pycr2, Pycr3, Pygb, Pygo2, Pym1, Pyroxd1, Qars1, Qdpr, Qng1, Qpctl, Qrich1, Qser1, Qsox1, Qtgal, Qtman, Qtrt1, Qtrt2, R3hcc1, R3hcc1l, R3hdm1, R3hdm2, R3hdm4,
Rab10, Rab11a, Rab11fip1, Rab11fip2, Rab11fip3, Rab11fip4, Rab12, Rab13, Rab14, Rab1a, Rab1b, Rab21, Rab22a, Rab23, Rab24, Rab26, Rab29, Rab2a, Rab2b, Rab30, Rab33b, Rab34, Rab35, Rab36, Rab37,
Rab39a, Rab3a, Rab3b, Rab3c, Rab3d, Rab3gap1, Rab3gap2, Rab40b, Rab42, Rab43, Rab5a, Rab5b, Rab5c, Rab5if, Rab6a, Rab7, Rab8a, Rab8b, Rab9, Rabac1, Rabep1, Rabep2, Rabepk, Rabgap1, Rabgap1l,
Rabgef1, Rabggta, Rabggtb, Rabl2, Rabl3, Rabl6, Rac1, Rac3, Racgap1, Rack1, Rad1, Rad17, Rad18, Rad21, Rad23a, Rad23b, Rad50, Rad51, Rad51ap1, Rad51ap2, Rad51b, Rad51c, Rad51d, Rad52, Rad54b,
Rad54l, Rad54l2, Rad9a, Rad9b, Radil, Rae1, Raf1, Rai1, Rala, Ralb, Ralbp1, Ralgapa1, Ralgapa2, Ralgapb, Ralgps2, Raly, Ramac, Ramacl, Ramp3, Ranbp1, Ranbp10, Ranbp17, Ranbp2, Ranbp3, Ranbp6

Transcription factor: Ncapd3 (non-SMC condensin II complex, subunit D3)
